# Adult Soft Tissue Sarcoma

Organism: Homo sapiens
Source: Harmonizome dataset DisGeNET Gene-Disease Associations
Set type: disease
Association: gene-disease associations curated from genetic association studies
Measurement: genetic association by data aggregation from genome-wide association and other genetic association studies

Genes (154):
ABCB1, ABCC1, ADAM17, AHR, AKT1, ALB, ANKRD36B, ANPEP, ANTXR2, ANXA5, AQP1, ASPSCR1, ATF1, ATR, AZGP1, BCL2, BCOR, BRCA1, BRCA2, CA9, CASP3, CASP9, CAVIN2, CCL2, CCNB3,
CD109, CD274, CD44, CD6, CD63, CD68, CDK4, CDKN2A, CIC, CLEC11A, CLOCK, COL11A2, CREB3L1, CREB3L2, CRP, CSF2, CSPG4, CTNNB1, CX3CL1, DHCR24, EGFR, EIF2AK4, EPAS1, EPHB4, ERBB2,
ESRRB, EWSR1, F3, FGFR1, FGFR4, FOXO1, FOXP1, FOXP3, FSD1, FSD1L, FUS, GSK3B, HBEGF, HIF1A, HRAS, IGF1, IGF1R, IGF2, IRF8, ITGB3, KDR, KIT, KLLN, KRAS, KRT20,
LAG3, LMNA, MAD2L1, MAP2K7, MAPK8IP2, MDM2, MDM4, MET, MGMT, MINDY4, MITF, MLH1, MMP1, MMP8, MMP9, MS4A1, MSH2, MSH3, MST1, MTAP, MUC4, MXI1, NME1, NR4A3, NRAS,
NTRK1, PARP1, PCLAF, PDGFRA, PECAM1, PIWIL2, PLIN1, POU5F1, PPP1R2C, PPP2R5E, PRIMA1, PRKDC, PROM1, PTEN, PTPA, PTPRC, PVR, RAF1, RASSF1, S100A1, S100A4, S100B, SELE, SELP, SERPINA5,
SERPINE1, SMUG1, SPP1, SS18, SSX1, SSX2, SSX2B, STAT3, STK3, STS, SYT1, TACC3, TBC1D9, TCHP, TFE3, TGFB1, THBD, TNF, TNFSF10, TP53, TSG101, UQCRH, VEGFA, VEGFC, VGLL3,
VIM, VIP, XIAP, ZNF654

Link: https://www.disgenet.org/browser/0/1/0/C0220613
